Organism: Homo sapiens
Source: miEAA, miRPathDB GO Biological process mature

microRNAs (4):
- hsa-miR-34a-5p
- hsa-let-7b-5p
- hsa-miR-484
- hsa-miR-125b-5p

microRNA set: pyrimidine nucleotide metabolic process
